# negative regulation of cellular biosynthetic process

Organism: Homo sapiens
Source: Harmonizome dataset GO Biological Process Annotations 2015
Set type: biological process

Any process that stops, prevents, or reduces the frequency, rate or extent of the chemical reactions and pathways resulting in the formation of substances, carried out by individual cells. (Gene Ontology, GO_0031327)

Genes (1199):
AATF, ABCA7, ACADL, ACADVL, ACD, ACER2, ACP5, ACVRL1, ADIPOQ, ADRA2A, AEBP1, AEBP2, AGO1, AGO2, AGO3, AGO4, AHR, AHRR, AJUBA, AKAP6, AKIRIN2, AKR1C3, ALX1, ANG, ANKRD1,
ANKRD2, ANKRD33, APEX1, APLP1, APOC1, APOC3, ARHGAP35, ARID1A, ARID4A, ARID5A, ARID5B, ARX, ASB1, ASCL1, ASCL2, ASXL1, ASXL2, ATF3, ATF5, ATF7IP, ATN1, ATP1A1, ATP2B4, ATP8B1, ATR,
ATRX, ATXN1, ATXN1L, AURKB, AXIN1, BACE2, BACH1, BACH2, BAHD1, BANK1, BARX2, BASP1, BATF3, BAZ2A, BCL11A, BCL3, BCL6, BCL6B, BCL7A, BCLAF1, BCOR, BEND6, BHLHE22, BHLHE40, BHLHE41,
BIRC5, BLM, BMAL1, BMP2, BMP4, BMP5, BMP7, BMPR2, BPTF, BRCA1, BRCA2, BRD7, BRMS1, BRMS1L, BTAF1, BTG2, BTRC, C1D, C1QBP, C1QTNF12, C1QTNF3, CACNA1A, CALCA, CALR, CAPN3,
CAPRIN1, CAPRIN2, CASP8AP2, CAV1, CBFA2T2, CBFA2T3, CBX1, CBX2, CBX3, CBX4, CBX5, CBX6, CBX7, CBX8, CBY1, CC2D1A, CC2D1B, CCDC85B, CCL3, CCL5, CCND1, CCR2, CD276, CD34, CD36,
CD38, CDAN1, CDC6, CDC73, CDK5, CDK5R1, CDK9, CDKN1B, CDKN1C, CDKN2A, CDX2, CDX4, CDYL, CEBPA, CEBPB, CELA1, CELF1, CELF4, CENPF, CERS1, CGGBP1, CHCHD3, CHD8, CHEK1, CHEK2,
CHMP1A, CIART, CIC, CIITA, CIPC, CIRBP, CIRSR, CITED1, CITED2, CLK2, CLOCK, CNOT1, CNOT2, COMMD7, COPS2, CPEB1, CPEB2, CPEB3, CREB1, CREBBP, CREBZF, CREG1, CREM, CRY1, CRY2,
CRYM, CTBP1, CTBP2, CTCF, CTNNB1, CTNNBIP1, CTR9, CUX1, CUX2, CYP27B1, DAB2, DAB2IP, DACH1, DACT1, DAP, DAPK1, DAPK3, DAXX, DCAF1, DDIT3, DDX20, DDX3X, DDX5, DDX54, DEAF1,
DEDD, DEDD2, DEPDC1, DICER1, DKK1, DKK3, DLL4, DLX1, DLX2, DLX4, DMAP1, DMBX1, DMRT1, DNAJA3, DNAJB5, DNAJC17, DNAJC2, DNMT1, DNMT3A, DNMT3B, DNMT3L, DOT1L, DR1, DRAP1, DRD2,
DRD3, DRD4, DUSP1, DUSP22, DUSP26, E2F1, E2F6, E2F7, E2F8, E4F1, EAPP, EDN1, EDNRA, EDNRB, EED, EFNA1, EGR1, EHMT1, EHMT2, EID1, EID2, EIF2AK1, EIF2AK2, EIF2AK3, EIF2AK4,
EIF2B1, EIF2B3, EIF2B4, EIF2B5, EIF3E, EIF4A2, EIF4A3, EIF4E2, EIF4EBP1, EIF4EBP2, EIF4EBP3, ELANE, ELF3, ELK3, ELK4, EN1, ENC1, ENO1, ENPP1, ENPP7, EOMES, EP300, EPC1, EPRS1, EREG,
ERF, ERN2, ESR2, ESRRA, ESX1, ETS2, ETV3, ETV6, ETV7, EZH1, EZH2, FABP4, FASLG, FBXW11, FBXW7, FCN3, FERD3L, FEV, FEZF1, FEZF2, FGF19, FGF9, FGFR1, FGFR2, FGFR3,
FHL2, FLCN, FLNA, FMR1, FNIP1, FNIP2, FOSB, FOXA1, FOXA2, FOXC2, FOXD1, FOXD3, FOXE1, FOXF1, FOXF2, FOXG1, FOXH1, FOXJ1, FOXK1, FOXL2, FOXM1, FOXN3, FOXO1, FOXO3, FOXP1,
FOXP2, FOXP3, FOXP4, FOXS1, FST, FXR1, FXR2, FZD1, FZD8, GABBR1, GABBR2, GABPA, GALR1, GALR2, GALR3, GAPDH, GAS6, GATA1, GATA2, GATA3, GATA6, GATAD2A, GCFC2, GCK, GCLC,
GDF2, GFI1, GFI1B, GFPT1, GHRL, GHSR, GIGYF2, GJA1, GLA, GLI2, GLI3, GLIS1, GLIS2, GLIS3, GMNN, GNAI2, GNAI3, GPR87, GPS2, GRB10, GRB7, GREM1, GRM2, GRM3, GRM7,
GRM8, GSC, GSK3A, GSK3B, GTPBP4, GZF1, H1-5, HAND1, HAT1, HBE1, HBEGF, HBZ, HCFC1, HCFC2, HCRT, HDAC1, HDAC10, HDAC2, HDAC3, HDAC4, HDAC5, HDAC6, HDAC7, HDAC8, HDAC9,
HDGF, HDGFL1, HELLS, HELT, HES1, HES2, HES3, HES5, HES7, HESX1, HEXIM1, HEXIM2, HEY1, HEY2, HEYL, HHATL, HHEX, HIC1, HIC2, HIF1AN, HINFP, HIPK2, HIRA, HIVEP1, HMBOX1,
HMG20A, HMGA1, HMGA2, HMGB1, HMGB2, HMX1, HNF1B, HNRNPA2B1, HNRNPAB, HOMEZ, HOPX, HOXA2, HOXA7, HOXB3, HOXB4, HOXC6, HOXC8, HOXD8, HOXD9, HR, HRH3, HRH4, HSBP1, HSF1, HSF4,
HSPA8, HTR1B, HUS1, ID1, ID2, ID3, ID4, IFI16, IFI27, IFITM3, IFNA2, IFNG, IFNL1, IGBP1, IGF2BP1, IGF2BP2, IGF2BP3, IGFBP5, IKZF1, IKZF4, IL10, IL4, IL6, ILF3, ING4,
INHA, INHBA, INHBB, INPP5K, INS, INSIG1, INSIG2, INSM1, IREB2, IRF1, IRF2, IRF2BPL, IRF3, IRF7, IRF8, ISL1, ITM2B, JAK3, JARID2, JAZF1, JDP2, JUN, JUNB, JUND, KANK2,
KAT5, KAT6A, KAT6B, KAT8, KCNIP3, KCTD1, KDM1A, KDM2B, KDM4A, KDM5B, KDM5C, KHDRBS1, KLF10, KLF11, KLF12, KLF4, KLF5, KMT2D, KMT5A, L3MBTL1, LAG3, LANCL2, LCOR, LDB1, LEF1,
LEFTY1, LEP, LEPR, LGR4, LHX1, LHX9, LIG3, LILRB1, LIMD1, LIMS1, LMCD1, LMO1, LOXL2, LOXL3, LPCAT1, LPIN1, LRP8, LRRFIP1, LTB4R2, MACROH2A1, MACROH2A2, MAD2L2, MAEL, MAF, MAF1,
MAGEA1, MAGED1, MALSU1, MAP2K5, MAP3K10, MAPK15, MBD1, MBD2, MBD3, MDFI, MDFIC, MDM2, MDM4, MECOM, MECP2, MED1, MED25, MEF2A, MEF2C, MEIS2, MEN1, MEPCE, MESP1, MID2, MITF,
MKX, MLIP, MLX, MLXIPL, MNT, MOSPD1, MPHOSPH8, MPV17L, MRE11, MSC, MSX1, MSX2, MT3, MTA1, MTA2, MTA3, MTCL2, MTDH, MTERF3, MTF2, MUC1, MXD1, MXD3, MXD4, MXI1,
MYB, MYBBP1A, MYC, MYF6, MYOCD, MYPOP, MZF1, N4BP2L2, NAB1, NAB2, NACC1, NACC2, NANOG, NANOS1, NANOS2, NANOS3, NCK1, NCOA2, NCOR1, NCOR2, NDUFA13, NEDD4, NEDD4L, NELFA, NELFB,
NELFCD, NELFE, NEUROD2, NEUROG3, NF2, NFATC2, NFATC4, NFE2L3, NFIA, NFIC, NFIL3, NFIX, NFKB1, NFKB2, NFX1, NFXL1, NHERF4, NIF3L1, NIPBL, NKAP, NKRF, NKX2-1, NKX2-5, NKX3-1, NKX3-2,
NKX6-1, NKX6-2, NLRP12, NOC2L, NODAL, NOG, NONO, NOSTRIN, NOTCH1, NOTCH2, NPAS1, NPAT, NPR3, NPY2R, NR0B1, NR0B2, NR1D1, NR1D2, NR1H2, NR1H3, NR1H4, NR1I2, NR1I3, NR2C1, NR2E1,
NR2E3, NR2F1, NR2F2, NR2F6, NR6A1, NRARP, NRG1, NRIP1, NRIP2, NSD1, NSD2, NSD3, OGA, OLIG2, OLIG3, OPRM1, ORC2, ORMDL1, ORMDL2, OSR1, OSR2, OTUD7B, OVOL1, OVOL2, P2RY13,
PA2G4, PAF1, PAIP2, PAIP2B, PALM, PARP1, PASK, PATL2, PATZ1, PAWR, PAX2, PAX3, PAX4, PAX5, PAX6, PAX9, PAXBP1, PBXIP1, PCGF2, PCGF6, PDCD4, PDE2A, PDE8B, PDGFA, PDGFB,
PDS5A, PDX1, PER1, PER2, PER3, PEX14, PEX2, PFDN5, PHB1, PHB2, PHF12, PHF14, PIAS1, PIAS4, PID1, PIF1, PINX1, PKIA, PKIG, PLCB1, PLEK, PLK1, PLK3, PLRG1, PML,
POT1, POU1F1, POU2F1, POU2F3, POU3F3, POU4F1, POU4F2, PPARA, PPARD, PPARG, PPARGC1B, PPID, PPM1A, PPM1F, PPP1R13L, PRAME, PRAMEF1, PRAMEF15, PRAMEF16, PRAMEF17, PRAMEF2, PRAMEF22, PRAMEF6, PRDM1, PRDM13,
PRDM16, PRDM5, PRDM6, PRDM8, PRDX5, PRG3, PRG4, PRICKLE1, PRKAA1, PRKCA, PRMT2, PRMT5, PRMT6, PROP1, PROX1, PRRX1, PSEN1, PSMC3, PSMC5, PSMD10, PSPC1, PTCH1, PTGIS, PTH, PTPRK,
PURA, PURB, RACK1, RAD17, RAMP3, RAPGEF2, RARA, RARB, RARG, RASD1, RB1, RBBP7, RBBP8, RBFOX2, RBL1, RBM15, RBM15B, RBM4, RBPJ, RCOR1, RCOR2, RECQL5, REL, RELA, RELB,
REST, RFC1, RFX3, RFX5, RING1, RIOX1, RIOX2, RIPPLY1, RIPPLY3, RITA1, RLIM, RNF128, RNF139, RNF168, RNF2, RNF8, RPL13A, RPS14, RPS27A, RPS6KA5, RREB1, RRP8, RSF1, RTF1, RUNX1T1,
RUNX2, RUNX3, RXRA, RYBP, S100A1, S100A11, SALL1, SALL2, SALL4, SAMD11, SAMD4A, SAP130, SAP18, SAP30, SATB1, SATB2, SBNO2, SCAI, SCGB1A1, SCMH1, SCRT1, SCRT2, SCX, SELENOS, SEMA4D,
SERPINA12, SET, SETDB1, SETDB2, SF1, SFMBT1, SFPQ, SFRP1, SFRP2, SFTPD, SHH, SHOX2, SIAH2, SIGIRR, SIM2, SIN3A, SIN3B, SIRT1, SIRT2, SIRT4, SIRT5, SIRT7, SIX1, SIX3, SIX4,
SIX5, SKI, SKIL, SKOR1, SKOR2, SLA2, SLC24A5, SLC27A1, SMAD2, SMAD3, SMAD4, SMAD7, SMARCA2, SMARCA4, SMARCA5, SMARCC2, SMARCE1, SMC1A, SMC3, SMO, SMURF2, SMYD1, SMYD2, SNAI1, SNAI2,
SNCA, SNW1, SNX6, SORBS3, SOX10, SOX11, SOX14, SOX15, SOX17, SOX18, SOX2, SOX3, SOX5, SOX6, SOX7, SOX8, SOX9, SP100, SP3, SPDEF, SPEN, SPI1, SRC, SREBF1, SREBF2,
SRP9, SRSF2, SSX1, STAG2, STAT1, STAT3, STAT6, STRAP, STRN3, SUDS3, SUFU, SUMO1, SUPT4H1, SUPT5H, SUV39H1, SUV39H2, SUZ12, SYNCRIP, TAF1A, TAF1B, TAF1C, TAF1D, TAF3, TAF7, TAF9B,
TAGLN3, TAL1, TARDBP, TBL1X, TBL1XR1, TBL1Y, TBP, TBPL2, TBX15, TBX18, TBX2, TBX20, TBX22, TBX3, TBX6, TBXT, TCEAL1, TCEAL7, TCERG1, TCF21, TCF25, TCF3, TCF7L1, TCF7L2, TCP10L,
TDG, TDP2, TERF1, TERF2, TFAP2A, TFAP2B, TFAP2C, TFAP4, TFCP2L1, TFDP2, TFEC, TGFB1, TGFB3, TGIF1, THAP7, THRA, THRB, TIA1, TIMELESS, TINF2, TIPIN, TLE1, TLE2, TLE4, TLE5,
TMEM59, TNF, TNFRSF4, TNFSF4, TNP1, TNRC18, TNRC6A, TNRC6C, TOB1, TONSL, TP53, TP63, TP73, TPR, TRAF6, TRAF7, TRIB2, TRIB3, TRIM11, TRIM13, TRIM14, TRIM21, TRIM22, TRIM24, TRIM27,
TRIM28, TRIM29, TRIM31, TRIM32, TRIM33, TRIM37, TRIM62, TRIM71, TRIM8, TRPS1, TSC1, TSC22D3, TSC22D4, TSG101, TSHZ3, TSPO, TSPYL2, TTF1, TWIST1, TWIST2, TXN, TXNIP, UBA52, UBB, UBC,
UBE2D1, UBE2D3, UBE2I, UBP1, UBR2, UHRF1, UIMC1, URI1, USP2, USP3, USP47, USP9X, UXT, VAX1, VAX2, VDR, VEGFA, VHL, VLDLR, VPS72, WAPL, WDTC1, WNT10B, WNT11, WNT4,
WNT5A, WT1, WTIP, WWC1, WWC2, WWC3, WWP1, WWP2, WWTR1, XCL1, XPO1, XRCC5, XRCC6, YAF2, YAP1, YBX1, YBX2, YBX3, YEATS2, YLPM1, YWHAB, YWHAQ, YY1, ZBED6, ZBTB1,
ZBTB14, ZBTB16, ZBTB18, ZBTB20, ZBTB32, ZBTB33, ZBTB38, ZBTB4, ZBTB42, ZBTB7A, ZC3H12A, ZC3H8, ZEB1, ZEB2, ZFHX3, ZFP36, ZFP57, ZFP90, ZFPM1, ZFPM2, ZGLP1, ZGPAT, ZHX1, ZHX2, ZHX3,
ZIC2, ZKSCAN3, ZMYND11, ZMYND15, ZMYND8, ZNF12, ZNF136, ZNF148, ZNF157, ZNF174, ZNF189, ZNF202, ZNF205, ZNF217, ZNF219, ZNF224, ZNF24, ZNF253, ZNF254, ZNF256, ZNF263, ZNF268, ZNF274, ZNF281, ZNF282,
ZNF345, ZNF350, ZNF366, ZNF382, ZNF423, ZNF425, ZNF431, ZNF488, ZNF496, ZNF536, ZNF540, ZNF593, ZNF639, ZNF675, ZNF703, ZNF746, ZNF8, ZNF85, ZNF91, ZNF93, ZNHIT1, ZP3, ZRANB3, ZSCAN10

Link: http://amigo.geneontology.org/amigo/term/GO:0031327
